abolished meiosis I
Schizosaccharomyces pombe, PomBase single-locus phenotype annotations

A cellular process phenotype in which the first meiotic nuclear division, in which homologous chromosomes are normally paired and segregated from each other, does not occur.

Identifier: FYPO:0003378
Synonyms: abolished first meiotic nuclear division; absent meiosis I; meiosis I abolished; meiosis I: absent
Parent terms: is a abolished meiosis; is a abnormal meiosis I

Genes whose perturbation gives this phenotype (4):
- cdc13 (G2/M B-type cyclin Cdc13): cdc13-117 (amino_acid_mutation, Not assayed or wild type, microscopy) PMID:7498766; cdc13+ (wild_type, Knockdown, microscopy) PMID:25891897
- cdc2 (cyclin-dependent protein kinase Cdk1/Cdc2): cdc2-M26 (amino_acid_mutation, Not assayed or wild type, microscopy) PMID:7498766
- mei4 (DNA-binding forkhead transcription factor, meiotic Mei4): mei4-P572 (unknown, Not assayed or wild type, microscopy) PMID:10855500; mei4delta (deletion, Western blot assay) PMID:17804800
- rec8 (meiotic cohesin complex kleisin subunit Rec8): rec8-S412A (amino_acid_mutation, Not assayed or wild type, microscopy) PMID:20383139; rec8-RDRD (amino_acid_mutation, Not assayed or wild type, microscopy) PMID:14972679
